Organism: Rattus norvegicus
Source: Rat Genome Database disease ontology annotations
Evidence codes: ISO sequence orthology

Genes annotated directly (1):
- Kmt2b (lysine methyltransferase 2B): ISO from ClinVar PMID:25741868

Disease: Idiopathic Generalized Epilepsy 5
An idiopathic generalized epilepsy that has material basis in variation in a region on chromosome 10p11.22.
Identifier: DOID:9009311
Synonyms: EIG5
Parent terms: is a Idiopathic Generalized Epilepsy
